# altered clathrin-dependent synaptic vesicle endocytosis

Organism: Rattus norvegicus
Source: Rat Genome Database Pathway Ontology annotations
Evidence codes: ISO sequence orthology

Alterations in any of the mechanisms underlying the clathrin-dependent endocytosis of synaptic vesicles.

Genes annotated directly (2):
- Synj1 (synaptojanin 1): ISO PMID:25302295
- Dnajc6 (DnaJ heat shock protein family (Hsp40) member C6): ISO PMID:25302295

Identifier: PW:0002433
Parent terms: is a altered synaptic vesicle endocytosis pathway; is a clathrin-dependent synaptic vesicle endocytosis
